# ATP5B

Organism: Homo sapiens
Source: Harmonizome dataset Pathway Commons Protein-Protein Interactions
Set type: interacting protein
Association: protein-protein associations from low-throughput or high-throughput protein-protein interaction data
Measurement: association by data aggregation

ATP synthase, H+ transporting, mitochondrial F1 complex, beta polypeptide. This gene encodes a subunit of mitochondrial ATP synthase. Mitochondrial ATP synthase catalyzes ATP synthesis, utilizing an electrochemical gradient of protons across the inner membrane during oxidative phosphorylation. ATP synthase is composed of two linked multi-subunit complexes: the soluble catalytic core, F1, and the membrane-spanning component, Fo, comprising the proton channel. The catalytic portion of mitochondrial ATP synthase consists of 5 different subunits (alpha, beta, gamma, delta, and epsilon) assembled with a stoichiometry of 3 alpha, 3 beta, and a single representative of the other 3. The proton channel consists of three main subunits (a, b, c). This gene encodes the beta subunit of the catalytic core. [provided by RefSeq, Jul 2008] (NCBI Entrez Gene Database, 506)

Genes (2194):
A2M, AAK1, AAMP, AARS1, AARS2, AASS, ABAT, ABCB7, ABCD1, ABCD3, ABCE1, ABCF1, ABL2, ACAA1, ACACA, ACAD9, ACADM, ACADVL, ACAT1, ACLY, ACO2, ACOT13, ACOT8, ACOT9, ACOX1,
ACOX3, ACP1, ACSL1, ACSL3, ACSL4, ACSM3, ACTA1, ACTA2, ACTB, ACTBL2, ACTC1, ACTG1, ACTG2, ACTN1, ACTN2, ACTN3, ACTN4, ACTR2, ACTR3, ACVR1, ACVR1B, ACVR2B, ADAM28, ADAMTSL4, ADAR,
ADCK1, ADK, ADRB2, AFDN, AFF4, AFG3L2, AGK, AGL, AGO1, AGO2, AGO3, AGPAT5, AGPS, AHCY, AHNAK, AHRR, AHSA1, AHSG, AIFM1, AIMP1, AIMP2, AK2, AKAP8, AKAP8L, AKR1C1,
AKR7A2, ALAD, ALB, ALDH18A1, ALDH1B1, ALDH1L2, ALDH2, ALDH3A2, ALDH9A1, ALDOA, ALDOC, ALKBH7, ALPK3, ALPP, ALYREF, AMPD1, ANAPC1, ANAPC5, ANAPC7, ANK2, ANKFY1, ANKHD1, ANKRD17, ANKRD18A, ANP32A,
ANP32B, ANXA1, ANXA2, ANXA3, ANXA4, ANXA5, ANXA7, AP1B1, AP2A1, AP2A2, AP2B1, AP2M1, AP2S1, AP3B1, AP3D1, APEH, APEX1, APLP1, APMAP, APOA1, APOBEC3B, APOBEC3C, APOD, APOE, APRT,
ARAF, ARCN1, ARF1, ARF4, ARF5, ARF6, ARFGEF1, ARFGEF2, ARG1, ARHGAP1, ARHGAP4, ARHGEF1, ARHGEF2, ARHGEF7, ARL2, ARL8B, ARPC3, ARPC4, ARR3, ARRB1, ARRB2, ARSB, ASAH1, ASB11, ASB5,
ASNS, ATAD1, ATAD3A, ATAD3B, ATAD3C, ATF2, ATG16L1, ATG3, ATG4A, ATG4B, ATG7, ATIC, ATL3, ATP1A1, ATP1A2, ATP1A3, ATP1A4, ATP1B3, ATP2A1, ATP2A2, ATP2A3, ATP2B1, ATP2B2, ATP2B3, ATP2B4,
ATP4A, ATP5F1A, ATP5F1C, ATP5F1D, ATP5ME, ATP5MF, ATP5MG, ATP5PB, ATP5PD, ATP5PF, ATP5PO, ATP6V0D1, ATP6V1A, ATP6V1B2, ATP6V1G2, ATP6V1H, ATP9A, ATPAF1, ATPAF2, ATR, ATXN10, ATXN2L, AUP1, AURKA, AURKB,
AZGP1, AZI2, AZU1, B3GNT1, BABAM2, BAG2, BAG4, BAG6, BASP1, BCAP31, BCAR1, BCAR3, BCAS2, BCKDHA, BCL2L2-PABPN1, BCLAF1, BEND5, BLVRB, BMI1, BMP2K, BMPR1A, BOLA2, BRAF, BRD3, BRD4,
BRI3BP, BRIX1, BROX, BSG, BTK, BUB3, BYSL, BZW1, BZW2, C18orf32, C1QBP, C2CD5, C8orf33, CA9, CACYBP, CAD, CALCOCO2, CALD1, CALM1, CALML5, CALR, CALU, CAMK1D, CAMK2B, CAMK2D,
CAMK2G, CAMKK2, CAND1, CANX, CAP1, CAPN1, CAPN2, CAPN6, CAPNS1, CAPRIN1, CAPZA1, CAPZB, CARD9, CARM1, CARS1, CAT, CAV1, CAVIN1, CBL, CBLB, CBR3, CBS, CBX3, CCAR1, CCNC,
CCNH, CCT2, CCT3, CCT4, CCT5, CCT6A, CCT7, CCT8, CD2AP, CD44, CDC37, CDC5L, CDC73, CDCP1, CDK1, CDK12, CDK19, CDK2, CDK3, CDK4, CDK5, CDK7, CDK9, CDKN1A, CDSN,
CELF2, CEP57, CERS1, CERS2, CFL1, CHCHD1, CHCHD3, CHCHD4, CHD4, CHI3L1, CHLSN, CHMP2A, CHMP4B, CHP1, CHTOP, CIP2A, CIRBP, CIZ1, CKAP4, CKAP5, CKB, CKMT1A, CLCC1, CLGN, CLIC1,
CLIC2, CLIC5, CLINT1, CLK1, CLNS1A, CLPB, CLPTM1, CLPX, CLTA, CLTB, CLTC, CLTCL1, CMYA5, CNBP, CNDP2, CNGA3, CNN2, CNN3, CNOT1, CNOT10, CNOT11, CNOT3, COA6, COASY, COLGALT1,
COMT, COPA, COPB1, COPB2, COPE, COPG1, COPG2, COQ8A, CORO1B, CORO1C, CORO7, COX4I1, COXFA4, CPA1, CPAP, CPNE1, CPS1, CPSF1, CPSF6, CPSF7, CPT1A, CPT2, CRKL, CS, CSDE1,
CSE1L, CSK, CSN2, CSNK1A1, CSNK1D, CSNK1E, CSNK1G3, CSNK2A1, CSNK2A2, CSNK2B, CSTA, CSTB, CSTF1, CSTF3, CTNNA1, CTNNB1, CTNND1, CTPS1, CTPS2, CTSA, CTSD, CTSG, CTSH, CTTN, CUL1,
CUL3, CUL4A, CUL4B, CUL9, CYB5R1, CYB5R3, CYC1, CYCS, CYFIP1, CYFIP2, CYP11A1, CYP19A1, CYP2C8, CYP4Z2P, CYP51A1, CYRIA, CYRIB, DAB2, DAGLB, DAP3, DARS1, DAZAP1, DBN1, DBT, DCD,
DCK, DCPH1, DCTN2, DCTPP1, DDB1, DDOST, DDR1, DDX1, DDX17, DDX18, DDX20, DDX21, DDX24, DDX27, DDX28, DDX39B, DDX3X, DDX41, DDX42, DDX47, DDX5, DDX50, DDX54, DDX6, DECR1,
DEK, DENND3, DES, DGAT2L7P, DGKE, DGKG, DGKZ, DHCR24, DHCR7, DHRS2, DHRS7, DHRS7B, DHX15, DHX16, DHX29, DHX30, DHX36, DHX57, DHX8, DHX9, DIAPH1, DIMT1, DKC1, DLAT, DLD,
DLST, DMAC2L, DNAAF4, DNAH2, DNAJA1, DNAJA2, DNAJA3, DNAJB1, DNAJB11, DNAJB12, DNAJC10, DNAJC13, DNAJC7, DNAJC9, DNM1, DNM1L, DNM2, DNM3, DNMT1, DOCK7, DOCK8, DOK1, DOK2, DOK7, DPF2,
DPM1, DPYSL2, DRG1, DSC1, DSC2, DSG1, DSG4, DSP, DTD1, DUT, DYNC1H1, DYNC1I2, DYNC1LI1, DYNC1LI2, DYNLL1, DYRK1A, EBNA1BP2, ECH1, ECI1, ECPAS, ECSIT, EDC4, EEF1A1, EEF1A1P5, EEF1A2,
EEF1B2, EEF1D, EEF1G, EEF2, EFNB1, EFTUD2, EGFR, EIF2AK1, EIF2AK2, EIF2AK4, EIF2B3, EIF2S1, EIF2S3, EIF3A, EIF3B, EIF3C, EIF3D, EIF3E, EIF3F, EIF3G, EIF3H, EIF3I, EIF3J, EIF3K, EIF3L,
EIF4A1, EIF4A2, EIF4A3, EIF4B, EIF4E, EIF4G1, EIF4G2, EIF4G3, EIF4H, EIF5, EIF5A, EIF5A2, EIF5AL1, EIF5B, EIF6, ELAVL1, ELMO2, EMD, EMG1, ENO1, ENO2, EP400, EPB41, EPB41L5, EPDR1,
EPHA2, EPHB1, EPHB2, EPHB4, EPHX1, EPN1, EPPK1, EPRS1, EPS15, EPS15L1, ERAL1, ERBB2, ERGIC3, ERH, ERLIN1, ERLIN2, ERO1A, ERP29, ESD, ESR1, ESYT1, ESYT2, ETF1, ETFA, EWSR1,
EXOC5, EXOSC1, EXOSC10, EXOSC2, EXOSC3, EXOSC4, EXOSC9, EZH2, EZR, F7, F8, FAF2, FAM120A, FAM91A1, FANCA, FANCD2, FAR1, FARS2, FARSB, FASN, FASTKD1, FASTKD2, FASTKD4, FAU, FBL,
FBXO22, FBXO25, FBXO6, FBXW11, FDFT1, FDX1, FEN1, FER, FERMT2, FERMT3, FGFR1, FH, FHL2, FIS1, FKBP1A, FKBP4, FKBP8, FLAD1, FLCN, FLG, FLG2, FLII, FLNA, FLNB, FLNC,
FLOT1, FLOT2, FMNL1, FMR1, FN1, FNIP1, FOXK1, FOXK2, FOXRED1, FRYL, FSCN1, FTO, FTSJ3, FUBP1, FUBP3, FUS, FYCO1, FYN, G3BP1, G3BP2, G6PD, GABARAP, GABARAPL1, GABARAPL2, GADD45GIP1,
GAK, GALE, GALK1, GANAB, GAPDH, GAPVD1, GAR1, GARS1, GART, GBA1, GBP1, GCN1, GDI2, GDPD1, GEMIN4, GEMIN5, GFAP, GFPT1, GFPT2, GGH, GIMAP5, GLA, GLB1, GLDC, GLO1,
GLRX3, GLS, GLUD1, GLUD2, GLYR1, GM2A, GMDS, GMPPA, GMPS, GNA12, GNA13, GNAI2, GNAI3, GNAL, GNAO1, GNAS, GNAT3, GNB1, GNB1L, GNB2, GNB4, GNL2, GNL3, GNPAT, GOLGA2,
GOLGA7, GOLGB1, GOT1, GP1BB, GPAT4, GPC4, GPC6, GPI, GPRC5A, GRAMD1A, GRB2, GRB7, GRK2, GRK3, GRN, GRPEL1, GRSF1, GRWD1, GSK3A, GSK3B, GSN, GSTK1, GSTM5, GSTO1, GSTP1,
GTF2B, GTF2I, GTF3C3, GTF3C4, GTPBP10, GTPBP4, GUCY2F, GUSB, GYG1, GYS1, H1-0, H1-1, H1-10, H1-2, H1-4, H1-5, H1-6, H2AC1, H2AC21, H2AC4, H2AZ2, H2BC11, H2BC12L, H2BC13, H2BC17,
H2BC21, H2BC5, H2BC7, H3-3A, H3-4, H4C6, HACD3, HADHA, HADHB, HARS1, HARS2, HAT1, HAX1, HBA2, HBE1, HBG1, HBG2, HBZ, HCK, HDAC1, HDAC2, HDAC5, HDAC6, HDHD5, HEATR1,
HEATR3, HEBP2, HECTD1, HERC2, HIP1, HIP1R, HIPK1, HK1, HK2, HLA-B, HLA-C, HM13, HMGA1, HMGB1, HMGB2, HMGCS2, HMOX2, HNF4A, HNRNPA0, HNRNPA1, HNRNPA1L2, HNRNPA2B1, HNRNPA3, HNRNPAB, HNRNPC,
HNRNPCL1, HNRNPD, HNRNPDL, HNRNPF, HNRNPH1, HNRNPH2, HNRNPH3, HNRNPK, HNRNPL, HNRNPM, HNRNPR, HNRNPU, HNRNPUL1, HNRNPUL2, HP1BP3, HPRT1, HRNR, HSD17B10, HSD17B12, HSD17B4, HSDL2, HSP90AA1, HSP90AA2P, HSP90AA4P, HSP90AB1,
HSP90AB2P, HSP90AB4P, HSP90B1, HSPA1B, HSPA1L, HSPA2, HSPA4, HSPA4L, HSPA5, HSPA6, HSPA7, HSPA8, HSPA9, HSPB1, HSPD1, HSPE1, HSPG2, HSPH1, HUWE1, HYOU1, IARS1, ICAM2, IDH1, IDH2, IDI1,
IDS, IGF2BP1, IGF2BP2, IGF2BP3, IGF2R, IGHG1, IGHG2, IGHM, IGKV1-5, IKBIP, IKBKB, IKBKE, IKBKG, ILF2, ILF3, ILK, ILKAP, IMMT, IMPDH2, INPP4B, INPPL1, INTS1, IPO4, IPO5, IPO7,
IPO8, IPO9, IQCB1, IQGAP1, IQGAP2, IQSEC1, IRGQ, IRS4, ISCA1, ISG15, IST1, ITGA2, ITGA4, ITGA5, ITGAV, ITGB1, ITGB2, ITGB4, ITSN2, JAK1, JAK2, JUP, KANK2, KARS1, KBTBD6,
KCNH2, KCTD12, KEAP1, KHDRBS1, KHSRP, KIDINS220, KIF26A, KIF2C, KIF5A, KIF5B, KIF5C, KIT, KLC1, KLHDC2, KLHL12, KPNA2, KPNB1, KRT1, KRT10, KRT13, KRT14, KRT15, KRT16, KRT17, KRT18,
KRT19, KRT2, KRT24, KRT27, KRT3, KRT31, KRT33B, KRT35, KRT4, KRT5, KRT6A, KRT6B, KRT6C, KRT7, KRT71, KRT75, KRT76, KRT77, KRT78, KRT8, KRT80, KRT82, KRT85, KRT9, KTN1,
KYAT3, KYNU, LACTB, LAMB2, LANCL1, LARP1, LARP4, LARP4B, LARS1, LASP1, LCP1, LDHA, LDHB, LETM1, LETM2, LGALS1, LGALS3BP, LGALS7B, LGMN, LIMA1, LIMK1, LIMK2, LIN7A, LLGL1, LMAN2,
LMBR1, LMNA, LMNB1, LONP1, LPCAT1, LPCAT2, LRBA, LRP1B, LRP4, LRPPRC, LRRC15, LRRC47, LRRC59, LRRC8C, LSM12, LSM14A, LSM2, LSM3, LTV1, LUC7L2, LUC7L3, LUZP2, LYAR, LYN, LYPLA1,
LYPLA2, LYZ, M6PR, MACF1, MACROD1, MACROH2A1, MALSU1, MAOA, MAP1A, MAP1B, MAP1LC3A, MAP1LC3B, MAP1S, MAP2K2, MAP2K5, MAP3K11, MAP3K2, MAP3K3, MAP3K4, MAP4, MAP4K2, MAP4K5, MAP7D1, MAPK1, MAPK14,
MAPK3, MAPK6, MAPK8, MAPK9, MAPRE1, MARCKS, MARK2, MARK3, MARK4, MARS1, MAT2A, MATR3, MAX, MBNL1, MCAT, MCCC2, MCM2, MCM3, MCM4, MCM5, MCM6, MCM7, MCU, MDH2, MDM2,
MDN1, ME2, MED12, MED13, MED13L, MED14, MED15, MED16, MED17, MED20, MED23, MED24, MED25, MED26, MED27, MED29, MED4, MED8, MED9, MELK, MEMO1, METTL17, MGME1, MIDEAS, MIF,
MKI67, MLEC, MLLT1, MMAB, MMP2, MMUT, MNAT1, MOGS, MON2, MOV10, MPO, MPP1, MPP2, MPRIP, MRE11, MRM1, MRM3, MRPL1, MRPL10, MRPL11, MRPL12, MRPL13, MRPL14, MRPL15, MRPL16,
MRPL17, MRPL18, MRPL19, MRPL2, MRPL20, MRPL21, MRPL22, MRPL24, MRPL27, MRPL28, MRPL3, MRPL32, MRPL37, MRPL39, MRPL4, MRPL40, MRPL41, MRPL43, MRPL44, MRPL46, MRPL47, MRPL48, MRPL49, MRPL50, MRPL51,
MRPL54, MRPL55, MRPL58, MRPL9, MRPS10, MRPS11, MRPS14, MRPS15, MRPS16, MRPS17, MRPS18A, MRPS18B, MRPS2, MRPS21, MRPS22, MRPS23, MRPS24, MRPS25, MRPS26, MRPS27, MRPS28, MRPS30, MRPS31, MRPS34, MRPS35,
MRPS5, MRPS6, MRPS7, MRPS9, MRRF, MRTO4, MSH2, MSH6, MSN, MTA2, MTAP, MTDH, MTG1, MTHFD1, MTHFD1L, MTIF2, MTOR, MTPAP, MTPN, MTRES1, MTREX, MTX1, MVP, MYBBP1A, MYC,
MYCBP2, MYDGF, MYH1, MYH10, MYH13, MYH14, MYH7, MYH9, MYL12B, MYL3, MYL4, MYL6, MYLK2, MYO18A, MYO1B, MYO1C, MYO1E, MYO1F, MYO6, NAA15, NAA38, NACA, NAP1L1, NAP1L4, NAPA,
NAPG, NARS1, NAT10, NBR1, NCAPD2, NCAPD3, NCAPG, NCBP1, NCK2, NCKAP1L, NCLN, NCOA5, NCOA7, NCSTN, NDUFA12, NDUFA13, NDUFA2, NDUFA5, NDUFA9, NDUFAF3, NDUFB9, NDUFS1, NDUFS2, NDUFS3, NDUFS8,
NDUFV1, NDUFV2, NECAP2, NEDD4, NEK1, NEK11, NEK9, NFKB1, NGRN, NHERF1, NHP2, NIBAN1, NIF3L1, NIP7, NIPSNAP1, NIPSNAP2, NKRF, NLK, NLRX1, NME1, NME2, NME2P1, NME4, NNT, NOA1,
NOC3L, NOLC1, NOM1, NOMO1, NONO, NOP10, NOP2, NOP56, NOP58, NPEPPS, NPM1, NQO1, NQO2, NRDC, NSD2, NSDHL, NSF, NSMAF, NSUN2, NSUN4, NTPCR, NTRK1, NUAK1, NUCLEOLIN, NUDC,
NUDT1, NUDT16L1, NUDT21, NUMA1, NUP153, NUP155, NUP188, NUP205, NUP210, NUP214, NUP88, NUP93, NXF1, OAT, OGDH, OGDHL, OLA1, OPA1, OPLAH, OSBPL8, OTUB1, OTULINL, OXA1L, OXSR1, P4HB,
PA2G4, PABPC1, PABPC3, PABPC4, PABPN1, PACS1, PAFAH1B2, PAFAH1B3, PAICS, PAIP2, PAK4, PARP1, PARS2, PCBD1, PCBP1, PCBP2, PCBP3, PCCB, PCK2, PCM1, PCMT1, PCNA, PDAP1, PDCD10, PDCD5,
PDCD6, PDCD6IP, PDE4A, PDHA1, PDHB, PDIA3, PDIA4, PDIA6, PDK3, PDLIM5, PDPK1, PDXK, PEBP1, PEF1, PELP1, PES1, PEX19, PFDN2, PFKFB3, PFKL, PFKP, PFN1, PFN2, PGAM1, PGAM2,
PGAM4, PGAM5, PGAP1, PGK1, PGM2, PGRMC1, PGRMC2, PHB1, PHB2, PHF5A, PHGDH, PI4KA, PICALM, PIGK, PIK3CA, PIK3R2, PIKFYVE, PIM1, PIN1, PIP, PIP4K2C, PIP4P1, PITPNA, PKLR, PKM,
PKMYT1, PKN1, PKN2, PKN3, PKP1, PKP2, PLAA, PLCB3, PLEC, PLG, PLIN3, PLK4, PLOD1, PLOD3, PLRG1, PLS1, PLS3, PMPCA, PMPCB, PMVK, PNP, PNPT1, POF1B, POFUT2, POLD1,
POLDIP2, POLR1A, POLR1C, POLR1E, POLR1G, POLR2A, POLR2B, POLR2C, POLR2E, POLRMT, POP1, POTEKP, PPA1, PPA2, PPIA, PPIB, PPID, PPIF, PPIH, PPIL1, PPL, PPM1A, PPM1B, PPP1CA, PPP1CB,
PPP1CC, PPP2CA, PPP2CB, PPP2R1A, PPP2R2A, PPP2R2B, PPP2R2D, PPP3CB, PPP6C, PPT1, PRDX1, PRDX2, PRDX3, PRDX4, PRDX5, PRDX6, PRH2, PRKAA1, PRKAA2, PRKAB1, PRKAB2, PRKACA, PRKACB, PRKAG1, PRKAG2,
PRKAR2A, PRKCA, PRKCB, PRKCD, PRKCI, PRKCQ, PRKCSH, PRKCZ, PRKD2, PRKDC, PRMT1, PRMT5, PRORP, PRP4K, PRPF19, PRPF3, PRPF38B, PRPF39, PRPF4, PRPF6, PRPF8, PRPH, PRPS2, PRR4, PRRC2C,
PRTN3, PRXL2A, PSIP1, PSMA1, PSMA2, PSMA3, PSMA4, PSMA5, PSMA6, PSMA7, PSMB1, PSMB2, PSMB3, PSMB4, PSMB5, PSMC1, PSMC2, PSMC3, PSMC4, PSMC5, PSMC6, PSMD1, PSMD11, PSMD12, PSMD13,
PSMD14, PSMD2, PSMD3, PSMD4, PSMD6, PSMD7, PSMD9, PSME3, PSMG1, PSMG2, PSPC1, PTBP1, PTCD1, PTCD3, PTCH2, PTGES2, PTGES3, PTK2, PTK2B, PTMA, PTOV1, PTPN1, PTPN11, PTPN18, PTPN23,
PUF60, PUM1, PURA, PUS1, PUSL1, PWP1, PXN, PYCR1, PYCR2, PYGB, PYGL, QARS, QKI, QPCT, RAB10, RAB11A, RAB11B, RAB11FIP5, RAB14, RAB15, RAB1A, RAB2A, RAB2B, RAB33B, RAB35,
RAB39A, RAB3GAP2, RAB4A, RAB5B, RAB5C, RAB6A, RAB7A, RAB8A, RAC1, RAC2, RACK1, RAD23B, RAE1, RAI14, RALY, RAN, RANBP1, RANBP2, RANBP6, RANBP9, RANGAP1, RAP1B, RAP2B, RAP2C, RARS1,
RARS2, RASSF1, RASSF5, RAVER1, RBBP4, RBBP6, RBBP7, RBFA, RBM10, RBM12, RBM12B, RBM14, RBM15, RBM15B, RBM22, RBM28, RBM3, RBM34, RBM39, RBM4, RBM4B, RBMX, RBMXL2, RCBTB1, RCC1,
RCC1L, RCC2, RCN2, RDH11, RDH13, RDX, RFC1, RFC2, RFC3, RFC4, RFC5, RGS3, RHOC, RIF1, RIPK2, RNF2, RNF213, RNH1, RNMT, RNPEP, RNPS1, RO60, ROCK1, RPA1, RPA2,
RPF2, RPL10, RPL10A, RPL10L, RPL11, RPL12, RPL13, RPL13A, RPL14, RPL15, RPL17, RPL18, RPL18A, RPL19, RPL21, RPL22, RPL23, RPL23A, RPL24, RPL26, RPL26L1, RPL27, RPL27A, RPL28, RPL29,
RPL3, RPL30, RPL31, RPL32, RPL34, RPL35, RPL35A, RPL36, RPL36A, RPL36AL, RPL37A, RPL38, RPL4, RPL5, RPL6, RPL7, RPL7A, RPL7L1, RPL8, RPLP0, RPLP1, RPLP2, RPN1, RPN2, RPP14,
RPS10, RPS11, RPS12, RPS13, RPS14, RPS15, RPS15A, RPS16, RPS17, RPS18, RPS19, RPS2, RPS20, RPS21, RPS23, RPS24, RPS25, RPS26, RPS27, RPS28, RPS29, RPS3, RPS3A, RPS4X, RPS5,
RPS6, RPS6KA1, RPS6KA2, RPS6KA3, RPS6KA4, RPS6KA6, RPS7, RPS8, RPS9, RPSA, RPTN, RPUSD3, RPUSD4, RRBP1, RRM1, RRP1, RRP12, RRS1, RSL1D1, RSU1, RTCB, RTN3, RTN4, RTRAF, RUVBL1,
RUVBL2, S100A10, S100A11, S100A16, S100A2, S100A7, S100A8, S100A9, SACK1A, SACM1L, SAFB, SAFB2, SAG, SAMHD1, SAR1A, SAR1B, SARS1, SARS2, SART3, SBF1, SCAMP3, SCAP, SCARB2, SCCPDH, SCFD1,
SCFD2, SCO2, SCRIB, SCYL1, SCYL2, SDC3, SDCBP, SDHA, SDHB, SDHC, SDHD, SEC16A, SEC22B, SEC23A, SEC23B, SEC24A, SEC24B, SEC24C, SEC31A, SEC61A1, SEC61B, SEC63, SEPTIN2, SEPTIN7, SEPTIN9,
SERBP1, SERPINB13, SERPINB2, SERPINB3, SERPINB4, SERPINB8, SERPINH1, SET, SF1, SF3A1, SF3A3, SF3B1, SF3B2, SF3B3, SF3B4, SFN, SFPQ, SFXN1, SFXN3, SGPL1, SH3BP1, SHC1, SHMT1, SHMT2, SHOC2,
SIK2, SIK3, SIN3A, SIPA1, SIRT3, SKP1, SLC16A1, SLC1A5, SLC25A1, SLC25A10, SLC25A11, SLC25A12, SLC25A13, SLC25A18, SLC25A24, SLC25A3, SLC25A4, SLC25A5, SLC25A6, SLC2A1, SLC3A2, SLC7A5, SLIRP, SLK, SMAP2,
SMARCA4, SMARCA5, SMARCB1, SMARCC1, SMARCC2, SMC1A, SMC3, SMC4, SMCHD1, SMN2, SMURF2, SNAP23, SND1, SNRNP200, SNRNP27, SNRNP70, SNRPA, SNRPB, SNRPC, SNRPD1, SNRPD2, SNRPD3, SNRPE, SNRPF, SNRPG,
SNU13, SNX3, SPAG5, SPEG, SPR, SPRTN, SPTA1, SPTAN1, SPTBN1, SPTLC1, SPTLC2, SQOR, SQSTM1, SRC, SRI, SRM, SRP14, SRP68, SRP72, SRP9, SRPK1, SRPK2, SRPRA, SRPRB, SRPX,
SRRM1, SRRM2, SRRT, SRSF1, SRSF10, SRSF11, SRSF2, SRSF3, SRSF4, SRSF5, SRSF6, SRSF7, SRSF9, SSB, SSBP1, SSR4, SSRP1, ST13, ST13P4, STAT1, STAT3, STAT5B, STAU1, STBD1, STIP1,
STK10, STK16, STK3, STK38, STK4, STMN1, STOM, STOML2, STON2, STRAP, STRBP, STS, STT3A, STT3B, STX4, STXBP2, STXBP3, SUB1, SUCLA2, SUMO1, SUMO2, SUMO4, SUN2, SUPT16H, SUPT5H,
SUPV3L1, SURF4, SUZ12, SYK, SYNCRIP, SYNE1, TACSTD2, TAF1, TAF15, TAGLN2, TANK, TAOK1, TAOK3, TARDBP, TARS1, TARS2, TBC1D15, TBC1D2B, TBCD, TBK1, TBKBP1, TBL2, TCERG1, TCOF1, TCP1,
TEC, TECR, TEFM, TENM3, TERT, TESK2, TEX10, TF, TFAM, TFB1M, TFG, TFRC, TGFBR1, TGM1, TGM2, TGM3, THNSL1, THOC6, THRAP3, TIA1, TIAL1, TIMM21, TIMM44, TIMM50, TIMM9,
TK1, TKT, TLN1, TM9SF4, TMA7, TMC1, TMED10, TMED2, TMED9, TMEM160, TMEM161A, TMEM94, TMLHE, TMPO, TMX1, TNFRSF14, TNIK, TNK1, TNK2, TNPO1, TNPO2, TNRC6B, TOMM20, TOMM22, TOMM34,
TOMM5, TOMM6, TOMM7, TOMM70, TOP1, TOP2A, TOP2B, TOR1AIP1, TP53BP1, TPI1, TPM1, TPM3, TPM4, TPP1, TPR, TRA2A, TRAFD1, TRAP1, TRIM21, TRIM25, TRIM28, TRIM29, TRIM41, TRIM45, TRIM63,
TRIP12, TRIP13, TRMT10C, TRUB2, TSLIG3A, TSR1, TSR2, TTBK2, TTC9C, TTF2, TTI1, TTLL12, TTN, TUBA1A, TUBA1B, TUBA1C, TUBA3C, TUBA4A, TUBAL3, TUBB, TUBB1, TUBB2A, TUBB3, TUBB4A, TUBB4B,
TUBB6, TUBB8, TUFM, TUT1, TUT4, TWF1, TWNK, TXN, TXNDC5, TYK2, TYMS, U2AF1, U2AF2, U2SURP, UBA1, UBA5, UBA52, UBA7, UBAP2L, UBB, UBC, UBE2L3, UBE2M, UBE2N, UBE2NL,
UBE3C, UBL4A, UBL5, UBR4, UBTF, UCK2, UGDH, ULK3, UNC45A, UNC80, UPF1, UQCRC1, UQCRC2, UQCRFS1, UQCRH, USP15, USP39, UTP18, UTP3, VAC14, VAMP8, VAPA, VARS1, VARS2, VASP,
VAT1, VCAM1, VCL, VCP, VDAC1, VDAC2, VDAC3, VIM, VPS26A, VPS28, VPS35, VPS45, VSIG8, VTA1, VTN, WASHC5, WBP2, WDFY3, WDR1, WDR11, WDR36, WDR45B, WDR48, WDR5, WDR62,
WDR77, WEE1, WNK4, WRNIP1, XPNPEP3, XPO1, XPO4, XPO5, XPO7, XPOT, XRCC4, XRCC5, XRCC6, XRN2, YAE1, YARS1, YARS2, YBEY, YBX1, YBX3, YES1, YLPM1, YME1L1, YTHDC2, YTHDF2,
YWHAB, YWHAE, YWHAG, YWHAH, YWHAQ, YWHAZ, ZC3H4, ZC3HAV1L, ZCCHC8, ZMPSTE24, ZNF207, ZNF326, ZNF510, ZNF638, ZNFX1, ZRANB2, ZW10, ZWILCH, ZYX

Link: http://www.ncbi.nlm.nih.gov/gene/506
